MDST8
Homo sapiens, Harmonizome dataset DepMap CRISPR Gene Dependency

cell line derived from large_intestine (Cancer Cell Line Encyclopedia)

Link: https://depmap.org/portal/cell_line/ACH-000935
Set type: cell line
Association: gene-cell line associations by sensitivity of cell line to gene knockdown
Measurement: relative cell proliferation

Genes (497):
DUSP21, JDP2, SBF1, SBF2, DOCK4, ZNF37A, RAB22A, NR2F2, ARHGDIA, RPS6KA3, NTPCR, ARHGAP17, PHETA1, KNG1, MGAT5B, THEMIS2, RBPJ, FA2H, POC1B, RBP2, TNFAIP3, TRIM50, CYLD, OCRL, FKBP4,
AEBP1, IGF1, PBLD, TFE3, RNF7, ARL2BP, ZNF766, OR13D1, RAB40C, PDE6D, PDCD2L, ARHGAP1, ETNPPL, PLEKHJ1, SERPINA1, HDHD3, SLC7A8, CHRNA10, PRKX, SLC17A1, L3MBTL3, ALDOB, ARMCX1, BBOF1, CCDC92,
CPNE6, SPDYE4, PVRIG, OR5B12, RAVER1, FAF1, PTGDS, KIF2A, LEP, MADCAM1, ZNF789, HESX1, HAS2, RXFP1, PDZD8, ITSN1, KDELR3, RBM12B, DIP2A, FSCN1, TEX29, CPVL, ASB7, NME9, CFAP410,
TNS1, RASA4B, SLC41A3, OAT, EZH1, LSMEM1, ARAP1, PRR32, INPP5F, VAPA, IRS1, SAMD12, OR5K3, DCLK1, PHGR1, MUCL3, NKX2-5, MRO, REXO5, CEMIP2, KRT6A, OR5B2, SECISBP2L, DRC7, RTL8B,
IHO1, LBHD1, SPRING1, PAK1, TACR3, OSCAR, VAV1, REG1A, FADS2, BHLHA15, GALNT14, ABHD14B, PROZ, MAP2K7, GAL3ST4, ARPC5, ACKR5, ZNF559, IGSF9, UACA, CCL25, AFF4, ZNF606, PKDREJ, RAB35,
ALDH3B2, DNAH3, NXT2, ZFP3, DIPK1B, GCM2, ST6GAL2, SLC25A52, NAPRT, HELB, MCM8, NAAA, BRAF, PRDX5, N4BP1, LRWD1, NCOA5, BSG, CLEC2D, FGD1, RCE1, UGT2B11, EFHD1, DAAM2, LANCL1,
DSTYK, FAM151B, MACC1, XRRA1, NUDCD2, KCNQ5, OR8J3, ARL10, SREK1, KRT37, TMEM177, OR2T8, GAD1, LZTS1, RAB19, EVA1B, ZNF763, KCNJ14, CFAP70, CXCL14, PRAMEF11, ARRDC5, DSEL, GABRG3, NDUFAF6,
PIDD1, HDHD2, TMBIM1, ANKFY1, GORASP1, RC3H1, KCNH2, PAK2, ATP1B2, ZNF699, AMPD1, ST7, SLC13A5, CYP27A1, TMEM18, SREBF2, GNPDA2, NME6, PTPN20, MTSS1, B3GNT9, RP9, CDH22, MAPK1, PPME1,
PRB2, H2BC17, LTA4H, AGO3, THNSL2, GAS2, MATK, PSPC1, UBE2Q1, XPC, DERL3, LAD1, LYPD3, NUCKS1, PSG3, RASA4, NUDT13, KRT85, CEP120, ARIH2, TM4SF4, LRIT1, C3orf22, TMEM132A, PYY,
PDHB, CENPF, TEX14, ACP3, SGCE, WDR44, SPATA25, UGT1A9, HSD17B1, SFMBT2, AGBL1, CTNNB1, TMT1A, MOAP1, CCR5, CUL5, QPRT, CFAP90, USP17L10, ACOT2, ZNF607, APIP, JUN, UBN2, VPS37D,
TRIM24, TTLL11, BRIP1, SLC2A12, PID1, ARF6, CDX2, A4GALT, ZCWPW2, SPG21, KRTAP10-3, FAM168B, DGAT1, ADH1B, ALKBH4, STARD5, PCDHA10, POC1A, SRXN1, DLGAP5, ZNF528, TCF15, SLC26A11, PGPEP1, NONO,
CD52, SORCS1, DDX19A, FANCA, NMS, DEFB136, HAS1, PROSER2, MBD6, NPAS4, CLXN, DIPK2B, FOXK1, ASCL5, PSTPIP1, CHFR, DHX35, PIN4, ME3, ACE, HOXA10, ASB1, GPR15, TGFBR3L, PFKL,
KPNA3, SULT1A1, DPY19L2, OR2T35, ASB10, MCF2L, CIMAP2, GCNT2, ZYX, LEFTY1, CLDN14, OR2T27, CCDC69, AJUBA, AEN, CTRL, TSEN15, LMNA, SBK2, GPC1, FANCD2, TSNAX, DBX2, ABCC2, OR2T4,
NFKBIA, PCDHGA4, ITPRIP, PCYOX1, TPBGL, HLA-DOB, DLG5, HECA, SPEG, CAP2, DCAKD, CPXCR1, ELMO2, OR1L4, CD55, AGMAT, TRIM65, UPF3A, PSME3, PACSIN2, ANKRD6, ELOVL6, WDR17, AVL9, UBTD1,
SERINC5, MIF, PROKR2, ALDOC, RAB14, OR5K4, CST9L, ZNF317, CEND1, SORD, SLC25A45, TLE5, TM4SF19, DACT2, TCP11L2, OR2H2, SIPA1L2, MMAB, ARRDC1, QTGAL, FRMD8, AKIP1, CDK10, B4GALNT2, PLEKHN1,
PI4KB, BAX, ACOT11, OR6C6, UGDH, BLTP2, KIF21A, FANCI, HMCN1, SYT9, ADRM1, LRRC17, DAGLA, KPNA7, SLC44A4, FRMD7, TOP2B, WHAMM, H4C2, ETFB, MSANTD3, SPINT3, ZNF580, USP35, KIF20B,
PRKAR1A, TRAPPC9, FBN3, GNB2, FASN, CALCOCO1, MAJIN, PRKAR2A, LMNB2, TECR, ZNF696, TAT, ARMCX5, CLCC1, RIMKLB, PPP2R2A, HIKESHI, PTH2, MORF4L2, DCDC2, STRBP, ARHGAP15, PNLIPRP3, INTS13, UBE2R2,
PLPBP, COQ7, P3H4, HTRA4, H4C5, KCNJ16, IFNA16, C15orf40, LPA, BTN1A1, GAMT, CDK2AP2, PLG, GLI2, SSPN, RNF14, ITPR3, FRG1, KRTAP10-9, MID2, XAGE2, CEP97, EXOC2, HEATR3, PML,
GABARAP, IGF1R, HS3ST3B1, GREM1, COL2A1, ZNF124, DUOX2, FBN1, RHBDL1, C3orf38, CLEC18A, SPATA20, OR4D10, SIRAL2, GDI2, NDUFAF4, E2F7, TMEM230, POLE4, PRAP1, LSM14A, CMIP, C1QL4, OR11H4, SLX9,
IRF9, MAP3K7CL, ANKRD30B, MAN2C1, AKR1C4, ACACA, TMX1, TINAGL1, LIN37, CNOT7, ZFP36L1, TMEM252, ALX1, CD84, RALBP1, FPR2, HOXC8, FAM169A, SLC6A12, NPB, ZFYVE27, MORN1
